Familial Natural Short Sleep 2
Homo sapiens, Rat Genome Database disease ontology annotations

Identifier: DOID:9006450
Synonyms: ADRB1-RELATED DISORDER; FNSS2
Parent terms: is a Short Sleep
Evidence codes: IAGP association of genotype and phenotype

Genes annotated directly (1):
- ADRB1 (adrenoceptor beta 1): IAGP from ClinVar; IAGP from OMIM
